# betaine-aldehyde dehydrogenase (NAD+) activity

Organism: Xenopus tropicalis
Source: Gene Ontology annotations
Aspect: molecular function
Evidence codes: IEA electronic annotation

Catalysis of the reaction: betaine aldehyde + NAD+ + H2O = betaine + NADH + H+.

Genes annotated directly (1):
- aldh7a1 (aldehyde dehydrogenase 7 family member A1): enables, IEA

Identifier: GO:0008802
Parent terms: is a aldehyde dehydrogenase (NAD+) activity
